# positive regulation of transmembrane receptor protein serine/threonine kinase signaling pathway (GO:0090100)

Organism: Caenorhabditis elegans
Source: WormEnrichr library Coexpression Predicted GO Biological Process 2018
Set type: genes predicted for the term from their co-expression with genes already linked to it

Genes (200):
unc-96, flp-18, unc-49, mef-2, unc-103, lrch-1, dop-5, zfp-1, kin-1, egl-44, fos-1, rpm-1, ncx-4, unc-115, cca-1, unc-79, vab-9, twk-18, madd-2, unc-47, che-3, plx-2, unc-7, pde-4, cdk-14,
madd-4, sem-4, tom-1, sng-1, ptl-1, ist-1, trp-1, ubc-17, exc-5, nca-2, unc-14, hif-1, F10E7.9, M03C11.1, snt-4, dyc-1, dgk-1, lin-59, saeg-1, efn-2, cmk-1, lad-2, nsy-4, unc-104, unc-9,
sbt-1, vab-3, jnk-1, sup-12, kin-29, rei-2, acy-3, ptb-1, nac-3, lgc-39, kin-20, daf-19, soc-2, unc-2, fbxl-1, pde-1, klc-2, scd-2, unc-13, pdfr-1, jph-1, iff-2, cab-1, kin-36, snf-11,
gar-2, hlh-30, dat-1, twk-43, lin-2, cpna-5, F21D12.3, gid-2, syd-1, eat-16, rfip-1, glr-1, let-756, amt-3, dep-1, glc-3, glr-5, dhcr-7, dsh-1, sol-1, dop-3, smp-1, ccb-1, slo-1, ckr-2,
pde-3, klu-1, ags-3, shn-1, unc-36, unc-41, unc-83, cal-4, aat-5, acy-1, lin-14, elt-6, aex-3, pac-1, rrc-1, rga-6, elt-3, atgp-1, unc-18, exc-7, camt-1, stn-1, Y42A5A.1, dlk-1, uig-1,
snf-1, frm-3, marc-5, acy-2, bug-1, unc-70, nlg-1, che-12, tag-180, egl-15, rgs-1, ttx-1, rtkn-1, tpa-1, plc-1, gbb-1, ptp-3, tbc-16, snt-1, dop-2, ins-1, mec-9, cfi-1, cdka-1, apl-1,
sad-1, unc-6, avr-14, pros-1, gldi-7, abts-3, svh-5, tmc-1, egl-19, zag-1, mapk-15, qui-1, ceh-6, unc-73, egl-8, unc-17, ras-1, sup-37, ckk-1, daf-5, rbf-1, Y67D8C.9, mec-2, gpa-7, rcan-1,
jmjd-3.1, unc-77, ldb-1, nhx-5, egl-2, unc-86, trk-1, unc-10, gar-3, B0198.3, hlb-1, unc-80, F43B10.1, ric-3, unc-43, C17H11.6, sma-9, mec-1, asd-2, olrn-1, clip-1, egl-30, slo-2, gsa-1, hda-4
